# cog2

Organism: Homo sapiens
Source: Harmonizome dataset GeneRIF Biological Term Annotations
Set type: biological term
Association: gene-biological term associations from literature-supported statements describing functions of genes
Measurement: association by literature curation

component of oligomeric golgi complex 2. This gene encodes a subunit of the conserved oligomeric Golgi complex that is required for maintaining normal structure and activity of the Golgi complex. The encoded protein specifically interacts with the USO1 vesicle docking protein and may be necessary for normal Golgi ribbon formation and trafficking of Golgi enzymes. Mutations of this gene are associated with abnormal glycosylation within the Golgi apparatus. Alternative splicing results in multiple transcript variants.[provided by RefSeq, Feb 2009] (NCBI Entrez Gene Database, 22796)

Genes (2):
COG2 USO1
